Therapeutic Target Database, literature-reported target

Drugs by highest clinical status
Investigative: ISIS 100748; ISIS 100742; ISIS 100743; ISIS 100749; PMID18068976C25 (inhibitor); ISIS 100750

Function: Responsible for the proteolytical release of soluble JAM3 from endothelial cells surface. Responsible for the proteolytic release of several other cell-surface proteins, including heparin-binding epidermal growth-like factor, ephrin-A2, CD44, CDH2 and for constitutive and regulated alpha-secretase cleavage of amyloid precursor protein (APP). Contributes to the normal cleavage of the cellular prion protein. Involved in the cleavage of the adhesion molecule L1 at the cell surface and in released membrane vesicles, suggesting a vesicle-based protease activity. Controls also the proteolytic processing of Notch and mediates lateral inhibition during neurogenesis. Responsible for the FasL ectodomain shedding and for the generation of the remnant ADAM10-processed FasL (FasL APL) transmembrane form. Also cleaves the ectodomain of the integral membrane proteins CORIN and ITM2B. Mediates the proteolytic cleavage of LAG3, leading to release the secreted form of LAG3. May regulate the EFNA5-EPHA3 signaling. Cleaves the membrane-bound precursor of TNF-alpha at '76-Ala-|-Val-77' to its mature soluble form.
EC number: EC 3.4.24.81
Class: mRNA target
Synonyms: Mammalian disintegrinmetalloprotease (mRNA); MADM (mRNA); Kuzbanian protein homolog (mRNA); KUZ (mRNA); Disintegrin and metalloproteinase domaincontaining protein 10 (mRNA); Disintegrin and metalloproteinase domain-containing protein 10 (mRNA); CDw156 (mRNA); CD156c (mRNA); ADAM 10 (mRNA)
Gene: ADAM10
Target: ADAM10 messenger RNA (ADAM10 mRNA)
